covalent
Homo sapiens, Harmonizome dataset GeneRIF Biological Term Annotations

Set type: biological term
Association: gene-biological term associations from literature-supported statements describing functions of genes
Measurement: association by literature curation

Genes (100):
- ABCB1 (ATP binding cassette subfamily B member 1)
- ABCG2 (ATP binding cassette subfamily G member 2 (JR blood group))
- ADAMTS13 (ADAM metallopeptidase with thrombospondin type 1 motif 13)
- ALB (albumin)
- ALKBH1 (alkB homolog 1, histone H2A dioxygenase)
- APP (amyloid beta precursor protein)
- ATM (ATM serine/threonine kinase)
- ATXN1 (ataxin 1)
- B2M (beta-2-microglobulin)
- BAAT (bile acid-CoA:amino acid N-acyltransferase)
- CALB1 (calbindin 1)
- CBR1 (carbonyl reductase 1)
- CCL5 (C-C motif chemokine ligand 5)
- CD38 (CD38 molecule)
- CIB1 (calcium and integrin binding 1)
- CISD1 (CDGSH iron sulfur domain 1)
- CLIC1 (CLIC family member 1)
- CNOT12 (CCR4-NOT transcription complex subunit 12)
- CRYGD (crystallin gamma D)
- CTBP1 (C-terminal binding protein 1)
- CXCL8 (C-X-C motif chemokine ligand 8)
- CYP2C9 (cytochrome P450 family 2 subfamily C member 9)
- CYP2E1 (cytochrome P450 family 2 subfamily E member 1)
- CYP3A4 (cytochrome P450 family 3 subfamily A member 4)
- DPP4 (dipeptidyl peptidase 4)
- EDNRA (endothelin receptor type A)
- EDNRB (endothelin receptor type B)
- EGFR (epidermal growth factor receptor)
- F2 (coagulation factor II, thrombin)
- FCGRT (Fc gamma receptor and transporter)
- FHIT (fragile histidine triad diadenosine triphosphatase)
- GADD45A (growth arrest and DNA damage inducible alpha)
- GBA3 (glucosylceramidase beta 3 (gene/pseudogene))
- GLUD1 (glutamate dehydrogenase 1)
- GPX4 (glutathione peroxidase 4)
- HBB (hemoglobin subunit beta)
- HMGCL (3-hydroxy-3-methylglutaryl-CoA lyase)
- HMGN2 (high mobility group nucleosomal binding domain 2)
- HP (haptoglobin)
- ISG15 (ISG15 ubiquitin like modifier)
- KDR (kinase insert domain receptor)
- KLK12 (kallikrein related peptidase 12)
- KLK3 (kallikrein related peptidase 3)
- LPA (lipoprotein(a))
- MAOB (monoamine oxidase B)
- MB (myoglobin)
- MMP12 (matrix metallopeptidase 12)
- MMP2 (matrix metallopeptidase 2)
- MPO (myeloperoxidase)
- NCF2 (neutrophil cytosolic factor 2)
- NCOA2 (nuclear receptor coactivator 2)
- NEDD8 (NEDD8 ubiquitin like modifier)
- NME2 (NME/NM23 nucleoside diphosphate kinase 2)
- NOS2 (nitric oxide synthase 2)
- NOS3 (nitric oxide synthase 3)
- NUMA1 (nuclear mitotic apparatus protein 1)
- PAPPA (pappalysin 1)
- PARK7 (Parkinsonism associated deglycase)
- PIAS1 (protein inhibitor of activated STAT 1)
- PLCB3 (phospholipase C beta 3)
- PLP1 (proteolipid protein 1)
- POU2F1 (POU class 2 homeobox 1)
- PPARG (peroxisome proliferator activated receptor gamma)
- PRG2 (proteoglycan 2, pro eosinophil major basic protein)
- PRMT1 (protein arginine methyltransferase 1)
- PRNP (prion protein (Kanno blood group))
- RAB1A (RAB1A, member RAS oncogene family)
- RELN (reelin)
- RETN (resistin)
- RPA1 (replication protein A1)
- RUNX1 (RUNX family transcription factor 1)
- SERPING1 (serpin family G member 1)
- SNCA (synuclein alpha)
- SOD1 (superoxide dismutase 1)
- SUMO1 (small ubiquitin like modifier 1)
- TACR1 (tachykinin receptor 1)
- TARDBP (TAR DNA binding protein)
- TDP1 (tyrosyl-DNA phosphodiesterase 1)
- TDP2 (tyrosyl-DNA phosphodiesterase 2)
- TGM2 (transglutaminase 2)
- TNF (tumor necrosis factor)
- TNFAIP6 (TNF alpha induced protein 6)
- TNKS (tankyrase)
- TOP1 (DNA topoisomerase I)
- TOP2A (DNA topoisomerase II alpha)
- TOP2B (DNA topoisomerase II beta)
- TP53 (tumor protein p53)
- TRPA1 (transient receptor potential cation channel subfamily A member 1)
- TSC2 (TSC complex subunit 2)
- UBE2I (ubiquitin conjugating enzyme E2 I)
- UCHL3 (ubiquitin C-terminal hydrolase L3)
- UGDH (UDP-glucose 6-dehydrogenase)
- VEGFA (vascular endothelial growth factor A)
- VWF (von Willebrand factor)
- WNT3A (Wnt family member 3A)
- WRN (WRN RecQ like helicase)
- XPA (XPA, DNA damage recognition and repair factor)
- XRCC6 (X-ray repair cross complementing 6)
- YBX1 (Y-box binding protein 1)
- ZNF146 (zinc finger protein 146)
